Relations of Homo sapiens SFXN2 in MSigDB transcription factor motif sets, through Pathway Commons

SFXN2 has its expression controlled by AHR; CEBPD; GTF3A; HMGA1; HNF1A; LEF1; MAX; MEIS1; MYC; MYCN; PAX2; PAX5; SP1; STAT6; VSX1; ZHX2.